Gene list: kif22
Species: Homo sapiens
Database: Harmonizome dataset GeneRIF Biological Term Annotations
Description: kinesin family member 22. The protein encoded by this gene is a member of the kinesin-like protein family. The family members are microtubule-dependent molecular motors that transport organelles within cells and move chromosomes during cell division. The C-terminal half of this protein has been shown to bind DNA. Studies with the Xenopus homolog suggests its essential role in metaphase chromosome alignment and maintenance. Alternatively spliced transcript variants encoding different isoforms have been found for this gene. [provided by RefSeq, Jan 2012] (NCBI Entrez Gene Database, 3835)
Set type: biological term
Association: gene-biological term associations from literature-supported statements describing functions of genes
Measurement: association by literature curation

Genes (2):
CDC25C KIF22
